Disease: Papillon-Lefevre disease
Species: Xenopus laevis
Database: Alliance of Genome Resources disease annotations
Description: An ectodermal dysplasia that is characterized by palmoplantar keratoderma associated with early-onset periodontitis and has material basis in homozygous or compound heterozygous mutation in the cathepsin C gene on chromosome 11q14.
Identifier: DOID:3389
Synonyms: Haim Monk Syndrome; keratosis palmoplantaris with periodontopathia; keratosis palmoplantar periodontopathies; keratosis palmoplantar periodontopathy; palmoplantar keratoderma with periodontitis; PALS
Parent terms: is a autosomal recessive disease; is a tooth disease; is a ectodermal dysplasia; is a periodontal disease; is a palmoplantar keratosis
Evidence codes: IEA electronic annotation

Associated genes (2):
- ctsc.L (cathepsin C L homeolog): implicated via orthology, IEA based on CTSC (Hsa)
- ctsc.S (cathepsin C S homeolog): implicated via orthology, IEA based on CTSC (Hsa)
